negative regulation of dendritic cell cytokine production
Homo sapiens, Gene Ontology annotations

Any process that stops, prevents, or reduces the frequency, rate, or extent of dendritic cell cytokine production.

Identifier: GO:0002731
Synonyms: down regulation of dendritic cell cytokine production; down-regulation of dendritic cell cytokine production; downregulation of dendritic cell cytokine production
Parent terms: is a negative regulation of leukocyte mediated immunity; is a negative regulation of cytokine production involved in immune response; is a regulation of dendritic cell cytokine production
Regulates: negatively regulates dendritic cell cytokine production
Child terms with annotated genes: negative regulation of plasmacytoid dendritic cell cytokine production (1)
Aspect: biological process
Evidence codes: ISS sequence or structural similarity

Genes annotated directly (1):
- JAK3 (Janus kinase 3): involved in, ISS

Further genes annotated to more specific terms (1):
BST2
